Transcription factor: ZNF814 (zinc finger protein 814)
Species: Homo sapiens
Database: ChEA3 tissue library, hematopoietic
Content: genes co-expressed with the factor in samples of this tissue

Co-expressed genes (300):
DNM1P31, RP11-132E11.4, ZFYVE19, SCGB2B3P, RP11-451O18.1, TIMM10B, SLC29A4, SSTR2, MYO5C, TCF23, PLA2G4C, DRAXIN, MOGAT3, NPFFR1, PLEKHM3, LOC401913, RPS6P20, ADAM29, STAG3L3, DACT3, MYH7B, FER1L4, TMEM130, GGT6, CELA2A,
SUMO2P14, TSPAN10, PDE4C, CA5A, ZNF843, YWHAQP5, SULT2A1, MAS1, GPHRB, TSLIG3C, WTIP, RP11-680E19.1, LRRC49, TTC22, VSTM4, TACC2, DNAL1, LCTL, TFAP4, BNIP3P10, NPHP1, NICN1, SMYD4, AL354828.1, LDHAL6CP,
RP11-382D8.5, RGS9, RP11-307F22.2, NMNAT1, CCDC27, KLK7, SLC28A2, PLPP2, SLC60A2, CTRC, TLCD2, ARHGEF4, TRPV3, JPH3, HAP1, CYP2B7P, ACOXL, TYRO3, PIGR, ACBD7, RP11-44F14.1, HMCN2, TNNT2, GPR22, FBXO27,
HAMP, CTC-543D15.1, SLC7A14, ASB12, BNIP3P28, SH2D3A, MYO15A, PSMD10P2, SAMD5, RSPH10B, CCDC38, SLC1A6, CHST6, PCDHB1, AC110926.4, AC073065.3, SAV1, MOBP, RIMS2, SCN3B, SCIN, RSPH10B2, MRPS17P1, IQANK1, PTGR2,
GPBP1, AC016712.1, GTF2H5, CIBAR1P2, RP5-961K14.2, ZNF969P, CA6, AKR1D1, PRSS27, MDS2, ABC7-42418200C9.1, GADL1, BNIP3P37, PHYHD1, GJC1, SYP, RP11-52B19.10, STAC2, KCTD19, RP11-391L3.5, ZNF382, USHBP1, CCDC40, CYP3A43, GLB1L3,
RBFOX3, GHR, AARD, GTF2IRD2, RP11-209M4.1, RP11-492D6.3, PCDHA5, GALNT16, AMD1P4, P2RX5-TAX1BP3, CPT1C, C2orf92, RERG, ATP6V0D2, HMGB1P39, CNPY4, SLC19A4P, RP11-339B9.1, SIM2, ZFP14, ICA1L, RP11-229P13.2, ST8SIA1, TTYH1, CDH18,
GALR1, KHDC1, PRR27, CAMK2B, AC109486.1, PYGM, RP11-809N15.3, RP11-15G8.1, CFAP74, Z97634.3, RP11-347C12.3, PCDHGB8P, TEX9, PCDHA9, STRA6, SCRG1, ADRB3, CYP4F8, TMEM68, RP13-130D24.1, CLEC18A, GRAMD2A, SLC16A10, LRCH1, RP1-34L19.1,
OPRD1, KIR3DX1, A1BG, CRYBG3, HS3ST1, METTL21EP, LGSN, RPS3AP5, PRELP, ADAMTS7P4, ADGRF1, POPDC1, ZNF674, RP11-286N22.8, BMPR1A, ADAMTS4, HCAR1, ARMCX3, NPHS1, C9orf85, KSR2, C3orf70, SYNPO2L, RP11-307A17.2, SEC14L6,
RP11-586D19.1, STMND1, CDON, MOCS3, CFAP221, RPLP0P2, H4C16, RP11-2I17.1, RAB42, IYD, CA14, NOS2P3, CA13, MS4A10, RPS3AP26, SLC14A2, PDLIM3, GALNT9, BCAS4, TTLL9, MKRN9P, AC019109.1, KIRREL3, DNAH7, NIM1K,
FBLIM1, CCR4, FFAR4, TIPE1, SAA2, KLK11, SLC1A2, HES2, RFTN2, RPL3P2, RP1-296G17.3, FBXW10, EFCAB12, DUOX1, DMBT1L1, PKD1L2, SNX29P2, MTFMT, FUT2, LASP1NB, BSND, GREB1, NIPAL1, RPL21P122, ITIH5,
SLC7A9, CMB9-22P13.1, MANSC1, RPS3AP6, FAM227A, KLC3, MAPK13, MAPT, RNF207, FFAR2, RBM22P2, PRELID3A, WBP2NL, TTC16, TRIM61, RP11-484L7.1, EEF1A1P9, SPATA17, NANOG, PROM2, RPL15P3, ANXA13, AC073657.1, CEACAM19, RP11-617J18.1,
MCMDC2, RP11-354K4.1, PROSER3, CHST5, LGI1, ZNF221, AC092933.4, ZNF483, EEF1A1P6, EEF1A1P19, SPATA6L, SVOP, TMEM52B, CATSPERG, FAM74A4, UQCRHL, ZNF716, OPRK1, LRRC74BNL, DSG3, SLC25A45, ATP6AP1L, C1orf174, ARPIN, EEF1A1P11
